Compound: Isoxaben
Species: Homo sapiens
Database: DSigDB
Evidence: PubChem bioassay activity

Targets (7):
- AHR (aryl hydrocarbon receptor): AhR Potency (uM) 9.32514 uM; AhR Potency (uM) 35.8301 uM; Potency 61.3171 uM
- AR (androgen receptor): Ratio Potency (uM) 55.1293 uM; AR Potency (uM) 74.2874 uM
- NFE2L2 (NFE2 like bZIP transcription factor 2): Ratio Potency (uM) 68.7989 uM
- NR1H4 (nuclear receptor subfamily 1 group H member 4)
- NR1I2 (nuclear receptor subfamily 1 group I member 2): Potency 0.5012 uM
- PPARD (peroxisome proliferator activated receptor delta): Potency 55.1293 uM
- PPARG (peroxisome proliferator activated receptor gamma)
